Organism: Homo sapiens
Source: miEAA, miRPathDB GO Biological process mature

microRNAs (1):
hsa-miR-22-3p

microRNA set: interleukin-1 secretion
